Gene list: Cadherin
Organism: Homo sapiens
Source: Enrichr library Pfam InterPro Domains
Set type: genes whose proteins contain a domain or belong to a family
Resource: ftp://ftp.ebi.ac.uk/pub/databases/interpro/

Genes (109):
- CDH1 (cadherin 1)
- CDH10 (cadherin 10)
- CDH11 (cadherin 11)
- CDH12 (cadherin 12)
- CDH13 (cadherin 13)
- CDH15 (cadherin 15)
- CDH16 (cadherin 16)
- CDH17 (cadherin 17)
- CDH18 (cadherin 18)
- CDH19 (cadherin 19)
- CDH2 (cadherin 2)
- CDH20 (cadherin 20)
- CDH22 (cadherin 22)
- CDH24 (cadherin 24)
- CDH26 (cadherin 26)
- CDH3 (cadherin 3)
- CDH4 (cadherin 4)
- CDH5 (cadherin 5)
- CDH6 (cadherin 6)
- CDH7 (cadherin 7)
- CDH8 (cadherin 8)
- CDH9 (cadherin 9)
- CDHR1 (cadherin related family member 1)
- CDHR2 (cadherin related family member 2)
- CDHR3 (cadherin related family member 3)
- CDHR4 (cadherin related family member 4)
- CELSR1 (cadherin EGF LAG seven-pass G-type receptor 1)
- CELSR2 (cadherin EGF LAG seven-pass G-type receptor 2)
- CELSR3 (cadherin EGF LAG seven-pass G-type receptor 3)
- CLSTN1 (calsyntenin 1)
- CLSTN2 (calsyntenin 2)
- CLSTN3 (calsyntenin 3)
- DCHS1 (dachsous cadherin-related 1)
- DCHS2 (dachsous cadherin-related 2)
- DSC2 (desmocollin 2)
- DSC3 (desmocollin 3)
- DSG1 (desmoglein 1)
- DSG2 (desmoglein 2)
- DSG3 (desmoglein 3)
- DSG4 (desmoglein 4)
- FAT1 (FAT atypical cadherin 1)
- FAT2 (FAT atypical cadherin 2)
- FAT3 (FAT atypical cadherin 3)
- FAT4 (FAT atypical cadherin 4)
- IPR002126
- PCDH10 (protocadherin 10)
- PCDH11X (protocadherin 11 X-linked)
- PCDH11Y (protocadherin 11 Y-linked)
- PCDH12 (protocadherin 12)
- PCDH15 (protocadherin related 15)
- PCDH17 (protocadherin 17)
- PCDH18 (protocadherin 18)
- PCDH7 (protocadherin 7)
- PCDH8 (protocadherin 8)
- PCDH9 (protocadherin 9)
- PCDHA1 (protocadherin alpha 1)
- PCDHA10 (protocadherin alpha 10)
- PCDHA11 (protocadherin alpha 11)
- PCDHA12 (protocadherin alpha 12)
- PCDHA13 (protocadherin alpha 13)
- PCDHA2 (protocadherin alpha 2)
- PCDHA3 (protocadherin alpha 3)
- PCDHA4 (protocadherin alpha 4)
- PCDHA5 (protocadherin alpha 5)
- PCDHA6 (protocadherin alpha 6)
- PCDHA7 (protocadherin alpha 7)
- PCDHA8 (protocadherin alpha 8)
- PCDHA9 (protocadherin alpha 9)
- PCDHAC1 (protocadherin alpha subfamily C, 1)
- PCDHAC2 (protocadherin alpha subfamily C, 2)
- PCDHB1 (protocadherin beta 1)
- PCDHB10 (protocadherin beta 10)
- PCDHB11 (protocadherin beta 11)
- PCDHB12 (protocadherin beta 12)
- PCDHB13 (protocadherin beta 13)
- PCDHB14 (protocadherin beta 14)
- PCDHB15 (protocadherin beta 15)
- PCDHB16 (protocadherin beta 16)
- PCDHB2 (protocadherin beta 2)
- PCDHB3 (protocadherin beta 3)
- PCDHB4 (protocadherin beta 4)
- PCDHB5 (protocadherin beta 5)
- PCDHB6 (protocadherin beta 6)
- PCDHB7 (protocadherin beta 7)
- PCDHB8 (protocadherin beta 8)
- PCDHB9 (protocadherin beta 9)
- PCDHGA1 (protocadherin gamma subfamily A, 1)
- PCDHGA10 (protocadherin gamma subfamily A, 10)
- PCDHGA11 (protocadherin gamma subfamily A, 11)
- PCDHGA12 (protocadherin gamma subfamily A, 12)
- PCDHGA2 (protocadherin gamma subfamily A, 2)
- PCDHGA3 (protocadherin gamma subfamily A, 3)
- PCDHGA4 (protocadherin gamma subfamily A, 4)
- PCDHGA5 (protocadherin gamma subfamily A, 5)
- PCDHGA6 (protocadherin gamma subfamily A, 6)
- PCDHGA7 (protocadherin gamma subfamily A, 7)
- PCDHGA8 (protocadherin gamma subfamily A, 8)
- PCDHGA9 (protocadherin gamma subfamily A, 9)
- PCDHGB1 (protocadherin gamma subfamily B, 1)
- PCDHGB2 (protocadherin gamma subfamily B, 2)
- PCDHGB3 (protocadherin gamma subfamily B, 3)
- PCDHGB4 (protocadherin gamma subfamily B, 4)
- PCDHGB5 (protocadherin gamma subfamily B, 5)
- PCDHGB6 (protocadherin gamma subfamily B, 6)
- PCDHGB7 (protocadherin gamma subfamily B, 7)
- PCDHGC3 (protocadherin gamma subfamily C, 3)
- PCDHGC4 (protocadherin gamma subfamily C, 4)
- PCDHGC5 (protocadherin gamma subfamily C, 5)
- RET (ret proto-oncogene)
